Organism: Xenopus laevis
Source: Alliance of Genome Resources disease annotations
Evidence codes: IEA electronic annotation

Associated genes (1):
- spart.L (spartin L homeolog): implicated via orthology, IEA based on SPART (Hsa)

Disease: Troyer syndrome
A hereditary spastic paraplegia that is characterized by spasticity of the leg muscles, progressive muscle weakness, paraplegia, muscle wasting in the hands and feet (distal amyotrophy), small stature, developmental delay, learning disorders, speech difficulties (dysarthria), and mood swings, and has material basis in a mutation of the SPG20 gene.
Identifier: DOID:0050886
Synonyms: autosomal recessive spastic paraplegia 20; autosomal recessive spastic paraplegia Troyer type; autosomal recessive spastic paraplegia type 20; childhood-onset spastic paraparesis with distal muscle wasting; Cross-McKusick syndrome; hereditary spastic paraplegia 20
Parent terms: is a autosomal recessive disease; is a hereditary spastic paraplegia
